regulation of pH
Drosophila melanogaster, Gene Ontology annotations

Any process involved in the maintenance of an internal equilibrium of hydrogen ions, thereby modulating the internal pH, within an organism or cell.

Identifier: GO:0006885
Synonyms: hydrogen ion homeostasis
Parent terms: is a monoatomic cation homeostasis; is a biological regulation
Child terms with annotated genes: regulation of intracellular pH (40)
Aspect: biological process
Evidence codes: IEA electronic annotation

Genes annotated directly (3):
- Nhe1 (Na[+]/H[+] hydrogen exchanger 1): involved in, IEA
- Nhe2 (Na[+]/H[+] hydrogen exchanger 2): involved in, IEA
- Nhe3 (Na[+]/H[+] hydrogen exchanger 3): involved in, IEA

Further genes annotated to more specific terms (37):
- Ae2 (Anion exchanger 2)
- CG14671 (uncharacterized protein)
- CG5421 (uncharacterized protein)
- CG9592 (uncharacterized protein)
- ClC-c (Chloride channel-c)
- Cln3 (Cln3)
- GPHR (Golgi pH Regulator)
- lovit (loss of visual transmission)
- Ndae1 (Na[+]-driven anion exchanger 1)
- Rbcn-3A (Rabconnectin-3A)
- Rbcn-3B (Rabconnectin-3B)
- Slc45-1 (Solute carrier family 45 member 1)
- Snapin (SNAP associated protein)
- VGlut (Vesicular glutamate transporter)
- Vha100-1 (Vacuolar H[+] ATPase 100kD subunit 1)
- Vha100-2 (Vacuolar H[+] ATPase 100kD subunit 2)
- Vha100-3 (Vacuolar H[+] ATPase 100kD subunit 3)
- Vha100-4 (Vacuolar H[+] ATPase 100kD subunit 4)
- Vha100-5 (Vacuolar H[+] ATPase 100kD subunit 5)
- Vha16-1 (Vacuolar H[+] ATPase 16kD subunit 1)
- Vha16-2 (Vacuolar H[+] ATPase 16kD subunit 2)
- Vha16-3 (Vacuolar H[+] ATPase 16kD subunit 3)
- Vha16-4 (Vacuolar H[+] ATPase 16kD subunit 4)
- Vha16-5 (Vacuolar H[+] ATPase 16kD subunit 5)
- Vha36-1 (Vacuolar H[+] ATPase 36kD subunit 1)
- Vha36-2 (Vacuolar H[+] ATPase 36kD subunit 2)
- Vha36-3 (Vacuolar H[+] ATPase 36kD subunit 3)
- Vha55 (Vacuolar H[+]-ATPase 55kD subunit)
- Vha68-1 (Vacuolar H[+] ATPase 68kD subunit 1)
- Vha68-2 (Vacuolar H[+] ATPase 68 kDa subunit 2)
- VhaAC39-1 (Vacuolar H[+] ATPase AC39 subunit 1)
- VhaAC39-2 (Vacuolar H[+] ATPase AC39 subunit 2)
- VhaAC45 (Vacuolar H[+] ATPase AC45 accessory subunit)
- VhaAC45RP (VhaAC45-related protein)
- VhaSFD (Vacuolar H[+]-ATPase SFD subunit)
- wash (washout)
- Wdr24 (WD repeat domain 24)
